# hsa-miR-4662a-3p

Organism: Homo sapiens
Source: Harmonizome dataset TargetScan Predicted Conserved microRNA Targets
Set type: microRNA
Association: target gene-microRNA associations predicted using conserved miRNA seed sequences
Measurement: association by computational motif search

Genes (156):
CCDC178, ARPC2, SLC35D3, ARID3B, PRDM1, EYA3, KCNQ3, GEM, FSIP1, PTPN21, ATP2C1, COL19A1, KANSL2, YY1, SLC12A6, CUL5, ACAP2, HIRA, SCN4B, VTCN1, HNF4G, LDLRAD4, GCSH, DENND5B, FLRT2,
SYT11, VXN, MEAF6, ZFHX3, KCMF1, NONO, MORF4L2, CHAMP1, KAT6B, AMOT, SREBF2, PABIR3, SGIP1, FGF7, ADAM12, ATP5F1C, EPB41L5, FLNB, VEGFA, TSHZ1, ARID4A, MORC4, PPM1E, STAT3, MSL1,
PTPRA, ZNF664-RFLNA, RFLNA, OTUD5, GRIA4, UBQLN2, DDIT4, MICU3, NUMBL, RBFOX1, PCDH18, CLASP1, UBE2D3, YPEL2, NR3C2, EPHA3, CUL2, SURF4, WASF3, CDON, PITPNB, SMAD3, EPAS1, PLP1, PTPN9,
ZFX, ENPEP, MGST2, ZSWIM6, GALNT7, ZNRF3, CALN1, ITCH, ARHGEF12, SESTD1, PRSS22, ATP5MC3, TRIM33, TCF4, ARID2, SMIM17, HMGN5, SIX3, ADCYAP1, AAK1, DLG3, ZBTB43, ZNF280C, LRRC4, MAFF,
CAPRIN1, ORC5, SEC24C, SPICE1, DOK4, PLAGL1, QKI, MAPK10, ENAH, OLA1, SOX4, HIVEP2, PCNX1, HTR7, UACA, PDAP1, RPS6KA3, KAT7, C1orf21, L2HGDH, HNRNPU, HAUS3, CREBZF, ERMN, C3orf80,
MAOA, OCLN, EIF4E, SRGAP1, DAB2IP, SHANK2, ZNF507, GOSR2, SLC12A2, INSR, SPOCK1, NR2F2, GDF11, THAP2, MEF2C, ZBTB7A, ZNF518A, MBNL1, ARHGAP5, UBE2H, NFIA, MYLK4, KPNA4, LIN28B, NFIX,
RUNX1T1, NALF2, PRICKLE2, HIPK2, TNRC6B, ZDHHC15

Link: http://www.targetscan.org/cgi-bin/targetscan/vert_70/targetscan.cgi?mirg=hsa-miR-4662a-3p
